# TMP269

Organism: Homo sapiens
Source: Probes & Drugs

Targets (11):
- HDAC1 (histone deacetylase 1): cellular pActivity 6.37
- HDAC10 (histone deacetylase 10): biochemical pActivity 6.19
- HDAC11 (histone deacetylase 11): cellular pActivity 6.37
- HDAC2 (histone deacetylase 2): cellular pActivity 6.37
- HDAC3 (histone deacetylase 3): cellular pActivity 6.37
- HDAC4 (histone deacetylase 4): inhibitor; biochemical pActivity 6.8; cellular pActivity 6.61
- HDAC5 (histone deacetylase 5): inhibitor; biochemical pActivity 7.01; cellular pActivity 6.96
- HDAC6 (histone deacetylase 6): biochemical pActivity 5.36
- HDAC7 (histone deacetylase 7): inhibitor; biochemical pActivity 7.37; cellular pActivity 7.33
- HDAC8 (histone deacetylase 8): biochemical pActivity 5.39; cellular pActivity 5.57
- HDAC9 (histone deacetylase 9): inhibitor; biochemical pActivity 7.64
